# PMC9589484-fcell-10-1022723.nxml--NETs NOT Affecting Nuclear Size Upon Overexpression NR4A2

Organism: Homo sapiens
Source: Enrichr library Rummagene transcription factors
Set type: gene sets mined from supplementary tables of open-access papers
Resource: https://rummagene.com/

Genes (14):
- PLGRKT (plasminogen receptor with a C-terminal lysine)
- POPDC2 (popeye domain cAMP effector 2)
- MARCHF5 (membrane associated ring-CH-type finger 5)
- KLHL31 (kelch like family member 31)
- SLC39A14 (solute carrier family 39 member 14)
- NCLN (nicalin)
- TMEM53 (transmembrane protein 53)
- ERG28 (ergosterol biosynthesis 28 homolog)
- TM7SF2 (transmembrane 7 superfamily member 2)
- SCARA5 (scavenger receptor class A member 5)
- OTULINL (OTU deubiquitinase with linear linkage specificity like)
- NEMP1 (nuclear envelope integral membrane protein 1)
- STING1 (stimulator of interferon response cGAMP interactor 1)
- APH1B (aph-1B gamma-secretase subunit)

Study: PMC9589484
